regulation of apoptotic process (GO:0042981)
Caenorhabditis elegans, WormEnrichr library GO Biological Process AutoRIF

Set type: genes linked to the term through PubMed papers that mention both

Genes (9):
atfs-1, brap-2, brc-1, hsp-16.2, pgrn-1, pmk-1, sbp-1, sir-2.1, skn-1
